STAT5B (signal transducer and activator of transcription 5B)
Homo sapiens, ChEA3 tissue library, retina

Content: genes co-expressed with the factor in samples of this tissue

Co-expressed genes (300):
BTBD3 NDRG1 TMPRSS3 ALOX12B PDHA1 GLP2R FZD10 ABCC2 SLC16A6 SOX17 CLDN7 BAG1 RP11-599B13.9 PDE4D POU2AF2 MAP2K6 TINCR SPINK6 FOXN1 RP11-748H22.1 KCNK15 CH17-38B12.4 MSLNL CAMKK1 S100P
PDE3A EVPLL CT83 PDE1A ALPI AKAP8P1 MYZAP ADARB1 BRINP3 HOXA13 CCDC43 S100A4 ALPP C11orf86 AC092570.1 PSCA RNF43 CTC-295J13.3 LGALS9B MAGEB2 HOXC11 ALPG HOXA11 PAGE1 MAGEA3
RP3-406C18.1 HOXA10-HOXA9 SLC12A3 RPS24P17 TMEM107 MRPS35P3 MISP AVPR2 PRSS21 RP11-471M2.4 BST2 RP11-470B22.1 MAGEA6 SSU72P6 AC006130.4 ATP5MC1P6 PTMAP4 EIF1P4 RAP2CP1 MAGEA9 POLA1 MAGEB6 PNKDP1 SMOC1 PARP1
JPH3 ENPP7 ASS1P1 TESC IGHV1OR15-4 RP11-361C13.1 RABEP1 RP11-762N20.1 PCSK9 ZFHX3 TLX3 RP11-736N17.9 HOXA10 SLTM ART1 GDA GNAL DNMT3L RP11-718M20.5 RRM1 CPS1 RHOV KCNK1 ABHD17C SERPINB5
OSBPL5 PDE8B CFD RP1-142F18.2 SAFB2 RP11-666O2.4 AKAP1 EPGN RPL18P13 CD24P2 EN2 MAP7 CTD-2139B15.1 PKP3 AC087762.1 CCN5 KCTD15 CBX8 RUNDC1 MTND3P1 RP11-775A1.2 PRAC2 RP11-313M3.1 OR51R1P HOXC13
EPPK1 DUSP9 SLC25A24P1 RNY4P13 ENSA HOXC10 EZH1 AKAP8 NXPE2 EML2 SACK1A GJB3 DHX8 HERC1 MAGEB17 H4C16 PPM1E AC025335.1 PRR23A RP1-4G17.5 MALT1 NPY4R2 HMGN1P16 PGK1 RNF182
PASD1 STS CRTC3 CYB5D1 TERF2IP PTGES RPP25 GKN2 STUM CYTH1 RP1-27C22.1 RP11-589M2.1 LY6K MFAP1 H2AC19 RP11-286B5.1 ZFX H2BC21 RP11-144G6.13 HTATSF1 DYRK1A ZCCHC2 ECEL1P1 ATP9A CACNA2D3
GRIPAP1 NUFIP2 AC016577.1 MAGEA12 CLPX SSU72L4 TLK2 RP11-326L17.1 HNRNPH2 TCF20 RPRD1A HELZ TPT1P12 SPOP CFAP298 JMJD6 MSLN RP11-460N20.3 GPRASP1 CTB-159G17.4 SDR16C5 ANP32A WRNIP1 RAP1GAP2 URI1
GPATCH1 TRPV1 BEGAIN CTD-2138O14.1 FGL1 AL022344.2 RAB11FIP4 ANXA8 CDA MTNAP1 LEO1 TRIM29 CBLN1 ATCAY RP11-448K10.1 DHRS13 OAS1 RPS2P25 RP1-85D24.1 FAM219B GSTM3 IK TMX4 SLC7A5P2 AC005559.3
FNDC3CP ATRX ZNF331 LRRC37BP1 NBR1 ZNF831 KIZ NUP98 CTCF ZNF516 SLC27A2 KLHL15 SLC6A7 USP7 PZP ZNF232 CNTNAP4 TNFSF9 COX11 TNRC6C BPTF SCARA5 H3C15 H3C14 PHF20
ARK2N ST8SIA3 SLC9A6 NKX2-3 MCRIP2P1 ITSN1 NCOR1 RP11-354B3.1 RP11-810P12.1 PPP1R16B LIFR CHD6 FOXD3 MYPN CHGB EIF4A3 GPD1L IGFL1P1 ZNF877P SLPI UBR1 COIL RORA RETREG3 NGRN
MYT1 LSM14A SEPTIN6 RNF157 CELF4 PHLPP1 RP13-766D20.1 ZBED1 GOLIM4 OTULINL AVPI1 ENDOV GRAMD1B XYLT1 CTD-3222D19.2 DENND5B KRI1 AFF2 PRDM15 CH507-9B2.2 ACBD5 PFKM BBS4 HOXC5 H3C13
